Relations of Homo sapiens IFITM10 in curated interaction databases, through Pathway Commons

IFITM10 interacts with ERH (BioGRID) [PMID 32296183].